Organism: Caenorhabditis elegans
Source: WormEnrichr library GO Biological Process AutoRIF
Set type: genes linked to the term through PubMed papers that mention both

Genes (48):
egl-43 erm-1 lin-44 vab-23 lin-12 lin-1 elt-1 sem-5 cye-1 cyb-3 mab-5 plx-1 lin-56 hpl-2 egl-5 lin-15A egl-38 lin-17 lin-32 cdk-8 bar-1 nhr-25 sur-2 cdk-4 sys-1
let-19 kin-19 dpy-22 egl-18 cic-1 let-23 smp-1 cyd-1 lin-39 wrm-1 lin-31 lin-8 ceh-13 elt-6 lin-3 mpk-1 fos-1 dbl-1 him-4 zmp-1 elt-3 gap-1 pax-3

Gene set: epidermal cell fate specification (GO:0009957)
